Organism: Macaca mulatta
Source: Gene Ontology annotations
Aspect: biological process
Evidence codes: IBA biological aspect of ancestor; IEA electronic annotation

Genes annotated directly (3):
- PARVA (parvin alpha): involved in, IBA
- PARVB (parvin beta): involved in, IEA; IBA
- PARVG (parvin gamma): involved in, IBA

GO term: establishment or maintenance of cell polarity regulating cell shape
Any cellular process that results in the specification, formation or maintenance of a polarized intracellular organization or cell growth patterns that regulate the shape of a cell.
Identifier: GO:0071963
Parent terms: is a establishment or maintenance of cell polarity; is a regulation of cell shape
